Organism: Homo sapiens
Source: GenCC gene-disease validity submissions

Genes (1):
- LSS (lanosterol synthase): limited (autosomal recessive, G2P) PMID:35413293; supportive (autosomal recessive, Orphanet) PMID:35413293

Disease: autosomal recessive palmoplantar keratoderma and congenital alopecia
Identifier: MONDO:0008923
